Human adenovirus 71 E4 control protein orf1 (gene: E4)
Homo sapiens, Enrichr library Virus-Host PPI P-HIPSTer 2020

Set type: human proteins that interact, or are predicted to interact, with a virus or viral protein
Resource: http://phipster.org/

Genes (39):
APP, ARHGEF4, ARRB2, ATM, B2M, BAG3, BRCA1, CD8A, DUT, EGFR, ELAVL1, EP300, ERVK-9, ESR1, FN1, GRB2, ITGA4, KIR3DS1, LILRB1, LILRB2, NPM1, PFAS, RAD23B, SFN, SQSTM1,
SRC, STAT1, STAT3, SUMO2, TP53, TRIM28, TTN, VCAM1, YWHAB, YWHAE, YWHAG, YWHAH, YWHAQ, YWHAZ
